Set: Kinetochore Organization (GO:0051383)
Species: Homo sapiens
Database: Enrichr library GO Biological Process 2026
Set type: genes annotated to a Gene Ontology biological process
Resource: http://www.geneontology.org/

Genes (17):
CENPA, CENPC, CENPE, CENPF, CENPH, CENPT, CENPW, DLGAP5, H3-3A, H3-5, H3-7, H3Y1, H3Y2, MIS12, NUF2, POGZ, SUGT1
